Organism: Drosophila melanogaster
Source: Alliance of Genome Resources disease annotations
Evidence codes: IEA electronic annotation

Associated genes (2):
- Spn28Dc (Serpin 28Dc): implicated via orthology, IEA based on SERPINB8 (Hsa)
- Spn55B (Serpin 55B): implicated via orthology, IEA based on SERPINB8 (Hsa)

Disease: peeling skin syndrome 5
A peeling skin syndrome that has material basis in homozygous mutation in the SERPINB8 gene on chromosome 18q22.1.
Identifier: DOID:0070524
Synonyms: PSS5; SERPINB8-RELATED CONDITION
Parent terms: is a peeling skin syndrome
